Organism: Homo sapiens
Source: DrugCentral

Targets (14):
- MST1R (macrophage stimulating 1 receptor): inhibitor; pIC50 6.907; kinase
- EGFR (epidermal growth factor receptor): pIC50 6.65; kinase
- TEK (TEK receptor tyrosine kinase): inhibitor; mechanism of action; pIC50 7.845; kinase
- AURKA (aurora kinase A): pKd 5.47; kinase
- SRC (SRC proto-oncogene, non-receptor tyrosine kinase): pIC50 6.75; kinase
- FGFR1 (fibroblast growth factor receptor 1): pIC50 7.95; kinase
- KDR (kinase insert domain receptor): inhibitor; mechanism of action; pIC50 10.456; kinase
- FLT1 (fms related receptor tyrosine kinase 1): pIC50 7.92; kinase
- MET (MET proto-oncogene, receptor tyrosine kinase): inhibitor; mechanism of action; pIC50 8.886; kinase
- FLT3 (fms related receptor tyrosine kinase 3): inhibitor; mechanism of action; pIC50 7.947; kinase
- RET (ret proto-oncogene): inhibitor; mechanism of action; pIC50 8.284; kinase
- AXL (AXL receptor tyrosine kinase): pIC50 8.47; kinase
- KIT (KIT proto-oncogene, receptor tyrosine kinase): inhibitor; mechanism of action; pIC50 8.337; kinase
- FLT4 (fms related receptor tyrosine kinase 4): pIC50 8.22; kinase

Compound: cabozantinib
